vitreoretinal
Homo sapiens, Harmonizome dataset GeneRIF Biological Term Annotations

Set type: biological term
Association: gene-biological term associations from literature-supported statements describing functions of genes
Measurement: association by literature curation

Genes (16):
ADM, AGER, CCN2, EGR1, FBLN1, HAS1, HAS2, HAS3, HGF, HMGB1, IL10, KCNJ13, ROCK1, SPP1, TGFB1, TGFB2
